# estrogen catabolic process

Organism: Mus musculus
Source: Gene Ontology annotations
Aspect: biological process
Evidence codes: ISO sequence orthology

The chemical reactions and pathways resulting in the breakdown of estrogens, C18 steroid hormones that can stimulate the development of female sexual characteristics. Also found in plants.

Genes annotated directly (2):
- Sult1e1 (sulfotransferase family 1E, member 1): involved in, ISO
- Ugt1a7c (UDP glucuronosyltransferase 1 family, polypeptide A7C): involved in, ISO

Identifier: GO:0006711
Synonyms: estrogen breakdown; estrogen catabolism; estrogen degradation; oestrogen catabolic process; oestrogen catabolism
Parent terms: is a steroid catabolic process; is a estrogen metabolic process; is a hormone catabolic process
